Organism: Xenopus laevis
Source: Gene Ontology annotations
Aspect: biological process
Evidence codes: IEA electronic annotation

Genes annotated directly: acts upstream of or within, IEA (12):
btn2a2.S, pdcd1lg1.L, bcl6.L, bcl6.S, icoslg.S, btn2a2.L, vtcn1.2.L, pdcd1l2l.L, cd86.S, vtcn1.L, cd274.L, pdcd1lg2.L

Further genes annotated to more specific terms (13):
pag1.L, brd4.L, hsph1.L, brd4.S, hsph1.S, pag1.S, foxo3.L, vsig4.L, ambra1.S, klhl25.L, cblb.S, cblb.L, sox12.S

GO term: regulation of leukocyte cell-cell adhesion
Any process that modulates the frequency, rate or extent of leukocyte cell-cell adhesion.
Identifier: GO:1903037
Synonyms: regulation of leukocyte adhesion; regulation of leukocyte cell adhesion
Parent terms: is a regulation of cell-cell adhesion
Regulates: regulates leukocyte cell-cell adhesion
Child terms with annotated genes: negative regulation of leukocyte cell-cell adhesion (5); positive regulation of leukocyte cell-cell adhesion (8)
